ZNF442 human tf ARCHS4 coexpression
Homo sapiens, Enrichr library ARCHS4 TFs Coexp

Set type: genes whose expression correlates most with the named gene across public RNA-seq samples
Resource: http://amp.pharm.mssm.edu/archs4

Genes (299):
ZNF713, INTS6, ZBTB25, GEMIN6, PCBD2, CROCCP3, DLEU1, ANKRD36B, CYP46A1, C2orf81, TMPRSS11BNL, CCDC122, ZNF891, TPTE2P2, SCAND2P, FMC1, MPV17L, ZNF774, RP11-107K17.2, TVP23C, RP11-515E23.1, CLN5, KCNV1, CFAP74, FOXL2NB,
SLC52A1, AFG2A, ZNF169, ARIH2OS, RP11-77H9.1, ZNF835, AC110926.4, PCDH11Y, ATP6AP1L, PPP5D1P, RP5-1000K24.2, ZNF566, AGBL4, PGBD4, RILPL1, CATSPERB, CFAP97D1, ADGRD2, AKR1B15, LRRC36, ZNF283, EFCAB6, DELEC1, RP11-286N22.8, LYRM4,
CATSPER2, THAP6, RP11-231P20.2, CCNB3P1, TMEM116, RP3-449O17.1, HYKK, AC016712.1, CABP4, FAM221A, RP11-551L14.4, HNF1A, DDX50P1, CTB-134H23.3, SRGAP1, USHBP1, IAH1, ZNF969P, C4orf36, RAD51D, PCDHGA8, ALG14, PDCD6IPP2, AP000769.1, SPATA6L,
INTU, ZNF426, ADAM32, PDZD7, COX18, ALG11, CFAP92, SLFN12L, SLC30A2, PIGP, ZDHHC15, RGPD5, ZNF665, LYPD5, ZNF527, ZNF345, POU5F2, ZNF333, RP11-74M13.4, RGS9, PKD1L2, ZNF382, FAAP24, RP11-153M7.3, ZNF37A,
SLC14A2, OTUD6A, PCDHB13, ZNF793, FAM153CP, DISP2, ASPA, SLC9A4, FER1L5, AP4S1, ATP1A4, AGO3, RP1-274L7.4, FRK, RP11-229P13.2, OR7D2, CRYBB2P1, ZNF506, RP11-44F14.1, KCNG4, RP11-270M14.1, HELB, RP11-111M22.2, MAGI2, KCNE4,
ZNF562, ARL17B, MRPS17P1, YWHAQP5, SLC36A2, ZNF280D, ZNF321P, P2RX5-TAX1BP3, ADAMTSL3, ZNF264, CTD-2554C21.2, PTGR2, EFCAB11, DMAC2L, CTD-2521M24.4, GTF2IRD2, CTD-2542C24.2, HCAR1, BMS1P1, CCDC125, GYG2P1, LHFPL5, FFAR4, F2RL3, RP11-586D19.1,
RP11-722G7.1, HNRNPA1P54, RP11-646I6.3, TMEM182, PDE4C, KIR3DX1, MOGAT3, KCTD19, WTIP, EFCAB12, AL365202.1, AP1S3, CATIP, RP11-52B19.10, XPNPEP3, RP11-455G16.1, DRC8, SLC25A16, ZNF716, C2orf92, STMN1, OLA1P3, RPS20P22, GTF2IP7, ZNF347,
RP11-252A24.2, ZBTB8B, CYB5R5, CEACAM22P, EFCAB3, ZNF66, TOR1AIP2, AC156455.2, ASB18, AC002400.1, TRIM73, TOGARAM2, TRMT10B, PTEN, NUGGC, ABCA9, TCEANC2, FNIP1, RP11-1348G14.1, CMB9-22P13.1, SUZ12P1, CFAP69, INO80C, ZNF844, RP11-484L7.2,
BAZ2B, ZNF99, AMD1P4, NXNL2, CTC-281F24.3, MTND4P30, ZNF674, CNKSR3, KIF6, CDKL5, BBIP1, TSLIG3C, PACRGL, TIPE3, BCL2L14, ZBTB37, WDPCP, ZBTB8A, AP006285.2, TCAF2, SHISA9, SDCCAG8, ZNF814, GALR1, PCDHB1,
ODF2L, TMEM212, EXOSC6, RP11-749H20.3, IZUMO2, PCDHA4, NPFFR1, FAM228B, ZNF850, RP11-570L14.1, MSH5, RP11-386I23.1, AC073065.3, GPR155, KCNMB1, AP006285.1, MTO1, RP11-617J18.1, CATSPERG, LINC03042, MCF2L2, ZC3H6, HYPK, MPLKIP, MYO15A,
PAAF1, NPAP1, CTC-539A10.7, ZNF26, CRPPA, LGSN, HTN1, OR13I1P, RP11-169L17.3, GSTO2, MDS2, EPPIN, TIGD1, TRBV26OR9-2, SPATA17, HMGB1P39, TLCD2, HLA-L, TMEM213, TMEM192, THAP5, LINC02898, ASB3, N4BP2L2, RP11-453N18.1,
CA5B, LINC02210, CA5A, LRRC74B, ARHGAP28, ZNF431, STPG1, MDM4, BNIP3P28, FAM241A, ACTR3C, TCEANC, TCTN2, C1orf167, SHH, LDHAL6CP, RRN3P1, RP11-15G8.1, CH17-472G23.2, DZANK1, MAS1, DAPK2, LYRM7, MORN3
